branched-chain alpha-ketoacid dehydrogenase complex
Aspergillus nidulans FGSC A4, Gene Ontology annotations

A multi-enzyme complex that catalyzes the oxidative decarboxylation of branched-chain alpha-ketoacids derived from L-leucine, L-isoleucine, and L-valine to branched-chain acyl-CoAs. The complex comprises multiple copies of three enzymes referred to as E1, E2 and E3: branched-chain alpha-ketoacid dehydrogenase (E1, a heterotetramer of two alpha and two beta subunits), dihydrolipoyl transacylase (E2), and dihydrolipoamide dehydrogenase (E3). Additional proteins may also be present.

Identifier: GO:0160157
Synonyms: BCKD complex; BKDH complex
Parent terms: is a alpha-ketoacid dehydrogenase complex; is a transferase complex
Aspect: cellular component
Evidence codes: IBA biological aspect of ancestor

Genes annotated directly (3):
- ANIA_03639 (putative 2-oxo acid dehydrogenases acyltransferase): part of, IBA
- ANIA_08559 (uncharacterized protein): part of, IBA
- ANIA_01726 (thiamine pyrophosphate-dependent dehydrogenase E1 component subunit alpha): part of, IBA
